# HP_INTRAHEPATIC_BILIARY_ATRESIA

Organism: Homo sapiens
Source: MSigDB 2026.2.Hs, Human Phenotype Ontology

Intrahepatic biliary atresia. Atresia in the intrahepatic bile duct. [https://orcid.org/0000-0002-0736-9199]

Members (8):
- CLDN1 (claudin 1)
- VIPAS39 (VPS33B interacting protein, apical-basolateral polarity regulator, spe-39 homolog)
- VPS33B (VPS33B late endosome and lysosome associated)
- TCTN3 (tectonic family member 3)
- CC2D2A (coiled-coil and C2 domain containing 2A)
- RPGRIP1L (RPGRIP1 like)
- TMEM67 (transmembrane protein 67)
- INPP5E (inositol polyphosphate-5-phosphatase E)

Exact source: HP:0005248
